regulation of striated muscle contraction
Canis lupus familiaris, Gene Ontology annotations

Any process that modulates the frequency, rate or extent of striated muscle contraction.

Identifier: GO:0006942
Parent terms: is a regulation of muscle contraction
Regulates: regulates striated muscle contraction
Child terms with annotated genes: regulation of skeletal muscle contraction (9); negative regulation of striated muscle contraction (3); positive regulation of striated muscle contraction (4); regulation of cardiac muscle contraction (38)
Aspect: biological process
Evidence codes: IEA electronic annotation

Genes annotated directly (2):
- ATP1A2 (ATPase Na+/K+ transporting subunit alpha 2): involved in, IEA
- MYL3 (myosin light chain 3): involved in, IEA

Further genes annotated to more specific terms (47):
ATP2A2, ACTN3, SLC8A3, SCN4A, ADRB3, DLG1, DSG2, RGS2, FKBP1B, P2RX4, STC1, KCNQ1, ATP1B1, TRDN, FKBP1A, TNNI3K, CTNNA3, DSC2, EHD3, SLC9A1, CASQ2, GJA5, ASPH, BMP10, SMAD7,
CASQ1, CAV3, STRIT1, ADRA1A, SCN10A, LOC119880472, CAV1, GRK2, C12orf57, DSP, KBTBD13, ACE2, ADRA1B, RNF207, RYR2, ADGRD1, HCN4, SCN5A, SRI, PLN, PKP2, ADRB2
